Organism: Homo sapiens
Source: Enrichr library DSigDB
Set type: genes related to a drug: targets, kinase assay hits, perturbation signatures and literature links
Resource: http://tanlab.ucdenver.edu/DSigDB/DSigDBv1.0/

Genes (25):
IL6R BCL2 MAPK8 TNF BAX AR CCL2 MAPK3 MAPT AHR CYP1A2 FOS TDP1 GSTP1 ABCB1 STK33 VEGFA GMNN MAPK9 CYP1A1 NR1H4 PPARG NFE2L2 CXCL8 MAPK1

Gene set: mebendazole CTD 00006249
